cellular response to exogenous dsRNA (GO:0071360)
Homo sapiens, miEAA, GO Annotations indirect mature

microRNAs (324):
hsa-miR-4683, hsa-miR-6825-5p, hsa-miR-1277-3p, hsa-miR-4673, hsa-miR-423-5p, hsa-miR-6165, hsa-miR-548aw, hsa-miR-16-5p, hsa-miR-548ag, hsa-miR-30e-3p, hsa-miR-1307-3p, hsa-miR-588, hsa-miR-6501-5p, hsa-miR-6513-3p, hsa-miR-1251-3p, hsa-miR-4781-3p, hsa-miR-5693, hsa-miR-375-3p, hsa-miR-3155b, hsa-miR-548ai, hsa-miR-29b-2-5p, hsa-miR-93-5p, hsa-miR-1250-3p, hsa-miR-186-5p, hsa-miR-513a-3p,
hsa-miR-660-3p, hsa-miR-4716-5p, hsa-miR-4650-3p, hsa-miR-6739-5p, hsa-miR-4786-5p, hsa-miR-2467-5p, hsa-miR-198, hsa-miR-125a-3p, hsa-miR-6797-5p, hsa-miR-4695-5p, hsa-miR-1305, hsa-miR-3196, hsa-miR-193a-5p, hsa-miR-1178-5p, hsa-miR-4282, hsa-miR-6831-5p, hsa-miR-376a-2-5p, hsa-miR-5004-3p, hsa-miR-6801-5p, hsa-miR-578, hsa-miR-6832-5p, hsa-miR-328-5p, hsa-miR-655-3p, hsa-miR-513b-5p, hsa-miR-1237-3p,
hsa-miR-124-3p, hsa-miR-106a-5p, hsa-miR-3173-3p, hsa-miR-6865-3p, hsa-miR-6080, hsa-miR-573, hsa-miR-6816-5p, hsa-miR-302c-3p, hsa-miR-4457, hsa-miR-3919, hsa-miR-4430, hsa-miR-19b-3p, hsa-let-7f-5p, hsa-miR-520g-3p, hsa-miR-17-5p, hsa-miR-939-5p, hsa-miR-9-5p, hsa-miR-548g-5p, hsa-let-7b-5p, hsa-miR-34b-5p, hsa-miR-4739, hsa-miR-519c-3p, hsa-miR-28-5p, hsa-let-7a-5p, hsa-miR-607,
hsa-miR-3620-3p, hsa-miR-431-5p, hsa-miR-411-5p, hsa-miR-145-5p, hsa-miR-873-5p, hsa-miR-6875-5p, hsa-miR-6756-3p, hsa-miR-526b-3p, hsa-miR-15a-5p, hsa-miR-4791, hsa-miR-6777-5p, hsa-miR-3973, hsa-miR-3681-5p, hsa-miR-6838-5p, hsa-miR-3652, hsa-miR-6733-5p, hsa-miR-5193, hsa-miR-6802-3p, hsa-miR-149-3p, hsa-let-7i-5p, hsa-miR-1252-3p, hsa-miR-6890-5p, hsa-miR-1321, hsa-miR-4691-5p, hsa-miR-3616-5p,
hsa-miR-214-3p, hsa-miR-3141, hsa-miR-335-3p, hsa-miR-10b-5p, hsa-miR-454-3p, hsa-miR-8082, hsa-miR-6787-5p, hsa-miR-6724-5p, hsa-miR-548c-3p, hsa-miR-181d-3p, hsa-miR-548n, hsa-miR-4795-3p, hsa-miR-3915, hsa-miR-148b-3p, hsa-miR-424-5p, hsa-miR-3609, hsa-miR-4284, hsa-miR-6783-5p, hsa-miR-130b-3p, hsa-miR-624-3p, hsa-miR-7-5p, hsa-miR-6773-5p, hsa-miR-6809-5p, hsa-miR-3126-5p, hsa-miR-4276,
hsa-miR-4756-3p, hsa-miR-4689, hsa-miR-548aj-5p, hsa-miR-5587-5p, hsa-miR-595, hsa-miR-520f-3p, hsa-miR-4795-5p, hsa-miR-505-3p, hsa-miR-891a-3p, hsa-miR-30a-3p, hsa-miR-519b-3p, hsa-miR-380-3p, hsa-miR-6129, hsa-miR-3184-5p, hsa-miR-4698, hsa-miR-4725-3p, hsa-miR-5093, hsa-miR-155-5p, hsa-miR-4534, hsa-miR-6858-5p, hsa-miR-6868-3p, hsa-miR-148a-3p, hsa-miR-34a-5p, hsa-let-7g-5p, hsa-let-7c-5p,
hsa-miR-548s, hsa-miR-6891-5p, hsa-miR-520h, hsa-miR-4684-5p, hsa-miR-30d-3p, hsa-miR-218-5p, hsa-miR-3155a, hsa-miR-130a-3p, hsa-miR-3135b, hsa-miR-4458, hsa-miR-199a-5p, hsa-miR-766-5p, hsa-miR-3127-3p, hsa-miR-4295, hsa-miR-4662a-5p, hsa-miR-29b-3p, hsa-miR-196a-5p, hsa-miR-545-3p, hsa-miR-8063, hsa-miR-4645-5p, hsa-miR-1343-5p, hsa-miR-192-5p, hsa-miR-584-3p, hsa-miR-556-5p, hsa-miR-6792-3p,
hsa-miR-4728-5p, hsa-miR-182-5p, hsa-miR-6502-3p, hsa-let-7d-5p, hsa-miR-877-5p, hsa-miR-3201, hsa-miR-4756-5p, hsa-miR-195-5p, hsa-miR-3613-3p, hsa-miR-6758-5p, hsa-miR-519a-3p, hsa-miR-4653-3p, hsa-miR-3153, hsa-miR-1182, hsa-miR-4500, hsa-miR-548e-5p, hsa-miR-506-3p, hsa-miR-3663-3p, hsa-miR-497-5p, hsa-miR-1303, hsa-miR-338-5p, hsa-miR-1304-3p, hsa-miR-15b-5p, hsa-miR-6770-5p, hsa-miR-548f-5p,
hsa-miR-6127, hsa-miR-6888-5p, hsa-miR-4749-5p, hsa-miR-3606-3p, hsa-miR-484, hsa-miR-548x-5p, hsa-miR-6785-5p, hsa-miR-3927-3p, hsa-miR-615-3p, hsa-miR-107, hsa-miR-583, hsa-miR-3140-3p, hsa-miR-6849-5p, hsa-miR-4796-3p, hsa-miR-670-3p, hsa-miR-4755-3p, hsa-miR-208b-5p, hsa-miR-1248, hsa-miR-6866-5p, hsa-miR-4423-5p, hsa-miR-4435, hsa-miR-6753-5p, hsa-miR-6130, hsa-miR-6890-3p, hsa-miR-296-5p,
hsa-miR-20b-5p, hsa-miR-4510, hsa-miR-6883-5p, hsa-miR-3928-3p, hsa-miR-4271, hsa-miR-3646, hsa-miR-146a-5p, hsa-miR-4706, hsa-miR-6749-3p, hsa-miR-193b-5p, hsa-miR-24-3p, hsa-miR-4463, hsa-miR-4676-5p, hsa-miR-19a-3p, hsa-miR-374c-5p, hsa-miR-1-3p, hsa-miR-320a-3p, hsa-miR-26b-5p, hsa-miR-6885-5p, hsa-miR-4502, hsa-miR-4640-3p, hsa-miR-4514, hsa-miR-4468, hsa-miR-6741-3p, hsa-miR-6889-5p,
hsa-miR-4767, hsa-miR-149-5p, hsa-miR-1238-3p, hsa-miR-613, hsa-miR-1468-3p, hsa-miR-10a-5p, hsa-miR-301b-3p, hsa-miR-125b-2-3p, hsa-let-7e-5p, hsa-miR-6077, hsa-miR-103a-3p, hsa-miR-1224-5p, hsa-miR-3675-5p, hsa-miR-1324, hsa-miR-1249-5p, hsa-miR-4722-5p, hsa-miR-196b-5p, hsa-miR-526b-5p, hsa-miR-6133, hsa-miR-197-3p, hsa-miR-1261, hsa-miR-513c-3p, hsa-miR-194-5p, hsa-miR-152-3p, hsa-miR-98-5p,
hsa-miR-4277, hsa-miR-1277-5p, hsa-miR-558, hsa-miR-744-3p, hsa-miR-3666, hsa-miR-485-5p, hsa-miR-25-3p, hsa-miR-4999-3p, hsa-miR-4517, hsa-miR-1253, hsa-miR-6834-5p, hsa-miR-21-5p, hsa-miR-2054, hsa-miR-206, hsa-miR-3180-3p, hsa-miR-203a-3p, hsa-miR-5584-5p, hsa-miR-4772-3p, hsa-miR-3180, hsa-miR-6514-5p, hsa-miR-3611, hsa-miR-208a-5p, hsa-miR-548ba, hsa-miR-663a, hsa-miR-6516-3p,
hsa-miR-627-3p, hsa-miR-34c-5p, hsa-miR-93-3p, hsa-miR-6856-5p, hsa-miR-4330, hsa-miR-1911-3p, hsa-miR-575, hsa-miR-4692, hsa-miR-570-5p, hsa-miR-4428, hsa-miR-1908-5p, hsa-miR-6858-3p, hsa-miR-26a-5p, hsa-miR-483-5p, hsa-miR-106b-5p, hsa-miR-20a-5p, hsa-miR-548ah-5p, hsa-miR-5571-5p, hsa-miR-519d-3p, hsa-miR-126-5p, hsa-miR-92a-3p, hsa-miR-3187-3p, hsa-miR-301a-3p, hsa-miR-6780b-5p
